Organism: Homo sapiens
Source: miEAA, TransmiR Transcription factors precursor

microRNAs (12):
hsa-mir-12119 hsa-mir-12136 hsa-mir-1236 hsa-mir-3122 hsa-mir-4485 hsa-mir-5009 hsa-mir-5094 hsa-mir-611 hsa-mir-6505 hsa-mir-6743 hsa-mir-6797 hsa-mir-6851

microRNA set: E2F8
